GO term: positive regulation of sodium:proton antiporter activity
Species: Rattus norvegicus
Database: Gene Ontology annotations
Description: Any process that activates or increases the activity of a sodium:hydrogen antiporter, which catalyzes the reaction: Na+(out) + H+(in) = Na+(in) + H+(out).
Identifier: GO:0032417
Synonyms: positive regulation of sodium:hydrogen antiporter activity; up regulation of sodium:hydrogen antiporter activity; up-regulation of sodium:hydrogen antiporter activity; upregulation of sodium:hydrogen antiporter activity
Parent terms: is a positive regulation of sodium ion transmembrane transporter activity
Aspect: biological process
Evidence codes: ISS sequence or structural similarity

Genes annotated directly (1):
- Chp1 (calcineurin-like EF-hand protein 1): involved in, ISS
